# CEBPG (CCAAT enhancer binding protein gamma)

Organism: Homo sapiens
Source: ChEA3 tissue library, adipose
Content: genes co-expressed with the factor in samples of this tissue

Co-expressed genes (300):
ZBTB14, THAP12, BCAP29, RABL3, TSN, PLEKHF2, FBXO3, TMEM167B, WBP4, CREBL2, GLOD4, RNF146, CMPK1, CD46, RBM3, UBA2, ZNF25, ANXA1, SETD3, TMEM50B, ADGRL4, HTATSF1, SACM1L, ENPP4, EMC2,
AIDA, H2AZ2, VPS29, MORF4L1, USPL1, FAM107B, ZDHHC17, C11orf58, EIF4E3, PHF10, ZNF204P, CCDC121, SNX5, TTC32, MFSD8, DDX1, ZMYND11, TRMT13, PSMC1, SLU7, REEP5, TBC1D15, RMDN1, EBAG9, UPF3B,
DDHD2, METTL14, RPL22, ANXA7, VTI1B, GPR160, TSPAN12, ACBD5, CCDC82, CHMP3, TMEM168, HNMT, KRCC1, SBDS, ZRANB2, SYPL1, RHOQ, ARLN, PPP6C, DYNC1LI2, FBXL3, BNIP2, ERMARD, IQCB1, LRRCC1,
PSMC6, CSDE1, MYCT1, HMGB1, FANCL, UGP2, AP1S2, NEK3, POLR3F, SERINC1, VAMP3, IGIP, UBL3, CEP57, PCMTD2, CDV3, CCDC50, IFNGR1, OARD1, MEAF6, USP12, FAR1, TUBE1, SSB, CRYGS,
AC069282.6, RFXAP, SH3GLB1, CLDND1, NEK7, SRSF8, RNF141, EOGT, PCNP, IKZF5, SRP9, GABPA, STX7, KAT2B, PSMA3, TM4SF18, CEP120, GOLGA7, ODR4, CYYR1, SMARCE1, LRRC70, FYRD1, PLPBP, ANAPC16,
POLI, ABCA11P, ZDHHC6, PJVK, CHURC1, MED7, HBP1, ZNF449, RWDD3, MARCHF5, VAMP4, ARGLU1, NR2C1, CNOT8, ANAPC4, FBXO4, LMBRD1, TMEM126B, NR1D2, XPA, DYNLT3, CRBN, AKAP7, FYTTD1, HNRNPH3,
RPP30, OPTN, NHLRC3, LPAR6, ZMAT1, CAPZA2, CAT, RP11-673C5.1, SH3BGRL2, TAF9B, SAP18, LSM14A, SEPSECS, CGGBP1, RNF13, DORIP1, PCMTD1, GPBP1, ITGB1BP1, SKAP2, SCP2, SLAIN2, ERCC5, SAP30L, SLC66A3,
DCUN1D4, TIA1, ARHGAP42, SGCB, CALM1, ZNF700, RYK, RRAGC, SRSF11, ADPRH, GIMAP7, DNAJC8, ANKRD49, CLIC2, CDC16, EMCN, URI1, ZSCAN16, TMEM150C, TRAPPC6B, SPCS2, EEF1AKMT2, NDUFA5, CAV1, CASD1,
CD164, MRFAP1L1, NGDN, CREG1, HARS2, ANKRD46, SEPTIN2, ATG14, NCBP2, MYZAP, LIMA1, EFCAB14, UBA5, PPP2CB, PGRMC2, GIPC2, OSTM1, GMFG, LEPROT, NXT2, DDX42, FRA10AC1, STX12, ANKRD29, BORCS7,
SELENOP, KL, HPF1, IMPG1, MGST1, TSLIG3B, LIG4, RCBTB2, SMNDC1, DTNBP1, NDFIP1, PALMD, TTC33, LAMTOR3, FHIP2A, CCDC178, ACTR6, ZNF706, RBM26, PHF11, UBXN4, RP11-468E2.1, BTC, CCNT2, MDFIC,
CCDC174, PIGC, KLF11, CWC25, CHMP2B, SEC62, SEC63, OXR1, RBM17, FAM204A, ZNF326, TAPT1, FAIM, USP14, RNF19A, GIMAP2, PCDHB4, PPP2R5C, ITM2A, GIMAP8, SLC35A1, UACA, UFL1, ASPH, TMEM254,
CGRRF1, RNF14, CDRT4, SMIM30, GNG11, ADH5, ST13, SEPTIN10, TENT2, LRRC39, TTC1, RIMKLB, GOLGA8J, FEZ2, LSM8, N4BP2L1, KMT5B, LAPTM4A, C4orf33, LRRIQ3, TPRG1L, TMBIM4, UNC50, PARL, TOMM20
